GO term: L-glutamine transmembrane transporter activity
Species: Macaca mulatta
Database: Gene Ontology annotations
Description: Enables the transfer of L-glutamine from one side of a membrane to the other. L-glutamine is 2-amino-4-carbamoylbutanoic acid.
Identifier: GO:0015186
Parent terms: is a neutral L-amino acid transmembrane transporter activity; is a L-amino acid transmembrane transporter activity
Child terms with annotated genes: L-glutamine, sodium:proton antiporter activity (1); L-glutamine:sodium symporter activity (1)
Aspect: molecular function
Evidence codes: IBA biological aspect of ancestor; IEA electronic annotation

Genes annotated directly (8):
- SLC38A1 (solute carrier family 38 member 1): enables, IEA; IBA
- SLC38A7 (solute carrier family 38 member 7): enables, IBA
- SLC38A6 (solute carrier family 38 member 6): enables, IBA; IEA
- SLC1A5 (solute carrier family 1 member 5): enables, IEA
- SLC38A9 (solute carrier family 38 member 9): enables, IEA
- SLC38A2 (solute carrier family 38 member 2): enables, IBA; IEA
- SLC38A5 (solute carrier family 38 member 5): enables, IEA; IBA
- SLC38A3 (solute carrier family 38 member 3): enables, IBA; IEA
